North Carolina macular dystrophy
Homo sapiens, GenCC gene-disease validity submissions

Identifier: MONDO:0007630

Genes (1):
- PRDM13 (PR/SET domain 13): moderate (autosomal dominant, Ambry Genetics); definitive (autosomal dominant, G2P) PMID:26507665 PMID:27777503; limited (autosomal dominant, Franklin by Genoox) PMID:28973654
